Organism: Homo sapiens
Source: Enrichr library lncHUB lncRNA Co-Expression
Set type: genes whose expression correlates most with the named gene across public RNA-seq samples
Resource: https://amp.pharm.mssm.edu/lnchub/

Genes (100):
ACSBG2 ACTL7A ACTL7B ACTL9 ACTRT2 ANKMY1 ANKRD36 ANKRD36B ANKRD7 ARL17A ARL17B ATXN3 BEND2 BOD1L2 BPIFA3 BTBD18 C16orf78 C20orf173 C6orf163 CCDC200 CCDC42 CCDC62 CCDC70 CETN1 CIMAP1A
CIMIP4 CIROZ CMTM2 EBLN2 FAM186B FAM24A GK2 H1-7 HMGB4 INO80D IQCF2 IQCF3 IRGC KIF2B KRT26 KRT27 KRT71 LRRC37A MACROH2A1 MZF1 NKTR NPIPB2 NPIPB3 NPIPB4 NPIPB5
NPIPB8 NPIPB9 NUTM2G OCLM OR13C8 OR52B6 OR52H1 P3R3URF PDHA2 PGK2 PHF7 POM121L12 POU5F2 PPP3R2 PRM1 PRM2 PRR30 PRSS57 SCP2D1 SPATA31G1 SPDYE1 SPDYE16 SPDYE2 SPDYE21 SPDYE2B
SPDYE5 SPDYE6 SPDYE8 SPDYE9 SPIN2A TAS2R3 TEC TEX38 TEX44 TNP2 TNRC6B TPD52L3 TSPAN16 TSSK4 UBQLN3 USP17L18 USP17L23 USP17L26 USP17L5 ZNF141 ZNF169 ZNF70 ZNF852 ZNRF4 ZPBP

Gene set: LINC01596
